Compound: PD230434
Species: Homo sapiens
Database: Probes & Drugs

Targets (4):
- FTL (ferritin light chain): biochemical pActivity 5.5
- KMT2A (lysine methyltransferase 2A): biochemical pActivity 4.4
- MAPT (microtubule associated protein tau): biochemical pActivity 5.75
- MEN1 (menin 1): biochemical pActivity 4.4
